Organism: Mus musculus
Source: Gene Ontology annotations
Aspect: molecular function
Evidence codes: IEA electronic annotation; ISO sequence orthology; ISS sequence or structural similarity

Genes annotated directly (2):
- Calcrl (calcitonin receptor-like): enables, IEA; ISO
- Ramp2 (receptor (calcitonin) activity modifying protein 2): enables, ISO

Complexes and other annotated entities (1):
- Adrenomedullin receptor AM2 complex: enables, ISS

GO term: adrenomedullin binding
Binding to adrenomedullin (AM).
Identifier: GO:1990409
Synonyms: AM binding
Parent terms: is a calcitonin family binding
